Organism: Homo sapiens
Source: DIANA-TarBase v9

Targets supported by CLASH (16):
TARDBP, CDC42EP4, ZNF687, RUVBL2, BET1L, PITPNB, OPA3, IGF2BP1, CHCHD2, SIK2, EPM2AIP1, DDX23, WDCP, RPS15, BAP1, TRRAP

Targets supported by PAR-CLIP (8):
- ALOX5 (arachidonate 5-lipoxygenase)
- MATR3 (matrin 3)
- PCF11 (PCF11 cleavage and polyadenylation factor subunit)
- RPS6KA1 (ribosomal protein S6 kinase A1)
- RRM1 (ribonucleotide reductase catalytic subunit M1)
- SETD7 (SET domain containing 7, histone lysine methyltransferase)
- ZNF546 (zinc finger protein 546)
- ZNF568 (zinc finger protein 568)

Targets supported by qCLASH (4):
SRSF4 DUSP4 JUN SLC25A6

microRNA: hsa-miR-1229-3p
